Organism: Caenorhabditis elegans
Source: WormEnrichr library Phenotypes WormBase 2018
Set type: genes associated with a phenotype

Genes (19):
- idha-1 (putative isocitrate dehydrogenase)
- K07A12.5 (MBD domain-containing protein;Pre-mRNA-splicing factor SLU7;Pre-mRNA-splicing factor SYF2)
- atp-1 (ATP synthase subunit alpha, mitochondrial)
- ncbp-1 (Nuclear cap-binding protein subunit 1)
- rpl-19 (Large ribosomal subunit protein eL19)
- rps-26 (Small ribosomal subunit protein eS26)
- hsp-6 (Heat shock protein hsp-6)
- rps-7 (Small ribosomal subunit protein eS7)
- nuo-2 (NADH dehydrogenase)
- tlf-1 (TATA box-binding protein-like 1)
- tin-44 (putative mitochondrial import inner membrane translocase subunit tin-44)
- stip-1 (Septin and tuftelin-interacting protein 1 homolog;Tuftelin interacting protein N-terminal domain-containing protein)
- fars-1 (phenylalanine--tRNA ligase)
- rpl-23A.2 (Large ribosomal subunit protein uL23B)
- cdc-26 (Anaphase-promoting complex subunit CDC26)
- F25H2.4 (MPN domain-containing protein)
- vha-10 (putative V-type proton ATPase subunit G)
- asg-1 (putative ATP synthase subunit g 1, mitochondrial)
- rps-20 (Small ribosomal subunit protein uS10)

Set: embryonic terminal arrest variable emb WBPhenotype:0000051
